# SMAC XIAP-regulated apoptotic response

Organism: Homo sapiens
Source: miEAA, miRPathDB Reactome mature

microRNAs (9):
- hsa-miR-106a-5p
- hsa-miR-6076
- hsa-miR-224-5p
- hsa-miR-34b-3p
- hsa-miR-2861
- hsa-miR-6797-3p
- hsa-miR-582-5p
- hsa-miR-564
- hsa-miR-34a-5p
